Transcription factor: ANHX (anomalous homeobox)
Species: Homo sapiens
Database: ChEA3 tissue library, heart
Content: genes co-expressed with the factor in samples of this tissue

Co-expressed genes (300):
RP11-535I24.2, RP3-358H7.1, AARS1P1, AC009965.1, AC124944.4, AF254982.2, AP000244.11, CDY6P, CFTRP3, CH17-132F21.4, CST2P1, CTD-2011G17.1, CTD-2535P7.2, CTD-3020H12.3, CYCSP22, CYP2C61P, GU182353.1, IGHV3OR16-10, IGLVVI-25-1, KRT128P, KRTAP8-3P, MED28P4, MTCYBP5, NPS, OR10T2,
OR4K5, OR52J3, OR5BN1P, OR7G3, OR8U1, PIGPP4, POU5F1P7, PPIAP17, PRR21, RBM22P7, RP1-90J4.2, RP11-1137G4.4, RP11-113D6.3, RP11-154D9.1, RP11-163O19.10, RP11-281H11.2, RP11-285A15.1, RP11-296L20.1, RP11-323K10.1, RP11-344A7.1, RP11-407A16.8, RP11-44K6.5, RP11-488I4.2, RP11-528M18.3, RP11-536C10.21,
RP11-589M2.1, RP11-726G23.6, RP11-796L2.1, RP11-80F22.16, RP13-643D4.1, RP3-357I16.1, RPS29P24, RPS29P25, TRIM60P16, VENTXP2, XXBAC-BPG13B8.11, AC073464.6, CTD-2336O2.2, DEFA7P, IGHV3-29, RP11-408E5.6, AC062022.1, AC112719.1, RP11-492C2.1, RAB28P3, OR4Q2, RP11-740C1.2, RP3-431P23.2, SLC20A1P3, UBE2D3P4,
WASF5P, AC003958.6, LRRC34P1, RP11-1079J22.1, ACTR3BP5, OR4F6, OR7E160P, RP11-715F10.6, RP3-455E7.1, RP11-56P9.6, GAPDHP53, PRAMEF22, RPSAP35, IGFL1P2, KATNBL1P4, ELL2P3, RP1-152L7.9, KRTAP4-5, OR4K3, RP4-614C10.5, ACTR3BP1, OR4A50P, DEFB126, FTLP19, VN1R32P,
NUP210P1, RP11-222O23.1, ZCCHC13, CTD-2026D23.1, RP3-378P9.2, ZNF101P1, RP11-559N14.6, RP3-416J7.1, RP11-10A7.1, FKBP4P8, AJ239321.3, RP11-108N13.1, RP11-12N13.2, CTD-2351A8.1, GUSBP12, SRGNP1, BIRC8, RP11-197O8.1, RP11-33E15.1, RP11-745K9.2, TCP11X3P, RP11-223J15.2, AC009963.4, LL22NC03-23C6.12, LL22NC03-30E12.11,
HNRNPRP2, OR1I1, RCC2P2, RAB9BP1, PGBD4P2, VN1R35P, XGY1, RP1-151B14.9, IGLVI-56, RPS6P23, CPXCR1, MTND2P6, SNX33P1, PIEZO1P2, NACAP6, OR5J1P, RPL5P2, RP11-638D14.1, IZUMO3, RP11-368E13.1, FMO11P, RP11-536C10.20, NOTCH2P1, REXO1L3P, RP11-10A14.8,
SGO1P2, OR6C72P, RBMY2EP, MRPL57P6, AC003045.1, RP11-358N4.6, RP11-18B16.1, NTF6A, RP11-587P21.1, RP11-395B20.2, HMGB1P42, OR5F1, CH17-38B12.4, AC010468.3, USP9YP26, RP11-467L19.6, RPS17P17, MARK2P11, MTCO1P43, FAM90A10, OR14I1, TEX13A, RP11-829H16.1, VN1R92P, ZNF736P1Y,
RP11-570J4.2, KRTAP27-1, PYY3, AF238378.7, OR2G3, OR52J1P, OR4G2P, RP11-419M24.2, RP11-530I17.2, RP4-813F11.3, SNRPGP16, TAAR4P, CYP3A137P, DUX4L33, OR13Z3P, AC010731.6, MRPS21P2, RP4-775C13.3, RP11-776A13.2, OR5BL1P, AC073143.1, C1QL1P1, CTD-2358C21.2, MSANTD2P1, RFPL4AP7,
RP11-432M8.6, RP11-536C10.10, RP11-643N23.1, RP5-964H19.2, ZACNP1, TRIM77BP, CTB-47B8.4, OR6C3, CST9LP1, DUX4L52, KRTAP19-10P, KRTAP26-1, MTND1P35, RP11-123G9.1, RP11-500K19.2, RP11-748H22.2, RP13-238N7.2, RP13-644M16.3, AP000403.3, AB019438.66, ABC12-47043100G14.2, ABC8-43014700C16.1, ABC9-43961700F1.1, ABHD17AP7, AC004386.3,
AC005040.3, AC005042.1, AC005176.3, AC005626.3, AC005794.1, AC006070.12, AC006133.3, AC006335.10, AC006445.1, AC006499.9, AC007064.29, AC007136.1, AC007322.3, AC007322.5, AC007967.2, AC008622.1, AC008641.1, AC008746.10, AC008984.5, AC008984.6, AC009121.1, AC009237.13, LINC03052, AC009237.6, AC009480.4,
AC009491.1, AC009518.3, AC009892.2, AC009969.1, AC010086.5, AC010141.1, AC010141.6, AC010141.8, AC010154.2, AC010518.2, AC010518.3, AC011380.1, AC012363.1, AC015818.6, AC016734.1, AC018902.1, AC019185.3, AC022210.1, AC023274.4, AC026449.1, AC037482.2, AC055866.1, AC063956.1, AC063956.2, AC069499.1,
AC073130.2, AC078974.2, AC079150.2, AC083939.1, AC087651.1, AC090955.5, AC091304.1, AC092580.2, AC092628.3, AC096649.1, AC097463.1, AC097463.2, AC098784.1, AC103563.5, AC104581.1, AC105009.1, AC106883.1, AC107399.1, AC113618.2, AC114755.2, AC114973.1, AC133104.2, AC134915.1, AC135999.2, AC136352.1
